CXCR4 (Homo sapiens): relations recorded in curated interaction databases

CXCR4 interacts with ABCB8 (BioGRID) [PMID 33961781]; ABHD12 (BioGRID) [PMID 33961781]; ABHD17B (BioGRID) [PMID 33961781]; ACAD10 (BioGRID) [PMID 33961781]; ACKR3 (IntAct) [PMID 19380869, 21730065, 25775528, 27331810, 28862946, 29386406]; ADCK1 (BioGRID) [PMID 33961781]; ADRA1A (IntAct) [PMID 25775528, 27331810, 28862946]; ADRA1B (IntAct) [PMID 25775528, 28862946, 29426850]; ADRA1D (IntAct) [PMID 28862946, 29426850]; AGPAT4 (BioGRID) [PMID 33961781]; ALG10 (BioGRID) [PMID 33961781]; ANKRD13A (BioGRID) [PMID 33961781]; AP5Z1 (BioGRID) [PMID 33961781]; ARHGEF40 (BioGRID) [PMID 33961781]; ARRB1 (IntAct) [PMID 21730065]; ARRB2 (BIND/HPRD) [PMID 10644702, 16093556]; ATM (BioGRID) [PMID 33961781]; ATP13A2 (IntAct/BioGRID) [PMID 22645275]; ATP1A3 (BioGRID) [PMID 33961781]; ATP2B2 (BioGRID) [PMID 33961781]; ATP2B3 (BioGRID) [PMID 33961781]; ATP8B2 (BioGRID) [PMID 33961781]; AVPR1A (IntAct) [PMID 29386406]; B2M (BioGRID) [PMID 18083706]; B4GAT1 (IntAct/BioGRID) [PMID 28514442, 33961781].
CXCR4 interacts with BIRC3 (BioGRID) [PMID 30948266]; BLK (BioGRID) [PMID 33961781]; BNIP1 (BioGRID) [PMID 33961781]; BRF1 (BioGRID) [PMID 33961781]; BRI3BP (BioGRID) [PMID 33961781]; BTAF1 (BioGRID) [PMID 33961781]; C1QA (BIND) [PMID 16093556]; C1orf43 (BioGRID) [PMID 33961781]; CAND2 (BioGRID) [PMID 33961781]; CAV1 (BioGRID) [PMID 22275353]; CCDC107 (IntAct/BioGRID) [PMID 28514442, 33961781]; CCR5 (IntAct/DIP/BioGRID/HPRD) [PMID 12429730, 15660419, 18632580]; CD164 (IntAct) [PMID 24094005]; CD4 (IntAct/BioGRID/HPRD) [PMID 10816381, 14592831, 15660419]; CD74 (IntAct) [PMID 19665027]; CD79B (IntAct/BioGRID) [PMID 28514442]; CDC42 (BioGRID) [PMID 31871319]; CDS1 (BioGRID) [PMID 33961781]; CERS5 (BioGRID) [PMID 33961781]; CHTF18 (BioGRID) [PMID 33961781]; CIP2A (BioGRID) [PMID 33961781]; CTSG (HPRD) [PMID 12531874]; CUX1 (BioGRID) [PMID 33961781]; CXCL12 (BIND/BioGRID/HPRD) [PMID 10233851, 15183061, 21757744, 25495026]; CXCL14 (IntAct) [PMID 23669361].
CXCR4 interacts with CXCR3 (IntAct) [PMID 23170857]; CXCR5 (IntAct/BioGRID) [PMID 23773523]; CYP2S1 (BioGRID) [PMID 33961781]; DBN1 (IntAct) [PMID 20215400, 23926103]; DDX19B (BioGRID) [PMID 33961781]; DDX39A (BioGRID) [PMID 32393512]; DGAT1 (BioGRID) [PMID 33961781]; DMXL2 (BioGRID) [PMID 33961781]; DNAAF5 (BioGRID) [PMID 33961781]; DNAJC25 (BioGRID) [PMID 33961781]; DPP4 (HPRD) [PMID 11278278]; DSTYK (BioGRID) [PMID 33961781]; DUXAP9 (BioGRID) [PMID 30515972]; ECSIT (BioGRID) [PMID 33961781]; EFNA4 (BioGRID) [PMID 33961781]; EFNB1 (BioGRID) [PMID 33961781]; ELANE (HPRD) [PMID 12531874]; EPN1 (BioGRID) [PMID 33961781]; ERAP1 (BioGRID) [PMID 33961781]; ETV3 (BioGRID) [PMID 33961781]; EVI5L (BioGRID) [PMID 33961781]; EXOC1 (BioGRID) [PMID 33961781]; EXOC2 (BioGRID) [PMID 33961781]; EXOC3 (BioGRID) [PMID 33961781]; EXOC4 (BioGRID) [PMID 33961781].
CXCR4 interacts with EXOC6 (BioGRID) [PMID 33961781]; EXOC7 (BioGRID) [PMID 33961781]; EXOG (BioGRID) [PMID 33961781]; EXTL3 (BioGRID) [PMID 33961781]; F2RL1 (BioGRID) [PMID 33961781]; FADS1 (BioGRID) [PMID 33961781]; FAM91A1 (BioGRID) [PMID 33961781]; FANCA (BioGRID) [PMID 33961781]; FAR2 (BioGRID) [PMID 33961781]; FASTKD1 (BioGRID) [PMID 33961781]; FASTKD3 (BioGRID) [PMID 33961781]; GCGR (BioGRID) [PMID 33961781]; GCNT3 (IntAct/BioGRID) [PMID 28514442]; GGCX (BioGRID) [PMID 33961781]; GNA13 (IntAct/BioGRID/HPRD) [PMID 11994484, 23773523]; GNAI1 (IntAct/HPRD) [PMID 10506573, 19380869]; GOLPH3 (BioGRID) [PMID 33961781]; GOLT1B (IntAct/BioGRID) [PMID 26496610]; GOPC (BioGRID) [PMID 33961781]; GPAT3 (BioGRID) [PMID 33961781]; GPR17 (IntAct) [PMID 36613703]; GPR21 (BioGRID) [PMID 33961781]; GPR89A (BioGRID) [PMID 33961781]; GPR89B (BioGRID) [PMID 33961781]; GRK3 (BioGRID/HPRD) [PMID 11668182].
CXCR4 interacts with HADHA (BioGRID) [PMID 33961781]; HADHB (BioGRID) [PMID 33961781]; HBS1L (BioGRID) [PMID 33961781]; HIF1A (BioGRID) [PMID 17083723]; HLA-B (BioGRID) [PMID 18083706]; HMGB1 (BioGRID) [PMID 25495026]; HOOK2 (BioGRID) [PMID 33961781]; IFNGR2 (BioGRID) [PMID 33961781]; IFNLR1 (BioGRID) [PMID 33961781]; INTS12 (BioGRID) [PMID 33961781]; INTS5 (BioGRID) [PMID 33961781]; IPPK (IntAct/BioGRID) [PMID 28514442]; IQCB1 (BioGRID) [PMID 33961781]; IQGAP1 (BioGRID) [PMID 30948266]; ITCH (IntAct/BioGRID) [PMID 19116316, 22275353, 24489825, 28264927, 34927784]; JAK1 (BioGRID/HPRD) [PMID 12163560, 33961781]; JAK2 (BioGRID/HPRD) [PMID 10506573]; JAK3 (BioGRID/HPRD) [PMID 10506573]; JPH1 (BioGRID) [PMID 33961781]; KCNN4 (BioGRID) [PMID 33961781]; KLRC1 (BioGRID) [PMID 33961781]; KLRC2 (BioGRID) [PMID 33961781]; KNTC1 (BioGRID) [PMID 33961781]; KRTCAP2 (BioGRID) [PMID 33961781]; LEMD3 (BioGRID) [PMID 33961781].
CXCR4 interacts with LMBRD2 (BioGRID) [PMID 33961781]; LPAR1 (IntAct/BioGRID) [PMID 28514442, 33961781]; LPCAT3 (BioGRID) [PMID 33961781]; LRP10 (BioGRID) [PMID 33961781]; LRRC8C (BioGRID) [PMID 33961781]; MCRS1 (BioGRID) [PMID 33961781]; METTL15 (BioGRID) [PMID 33961781]; MFSD8 (BioGRID) [PMID 33961781]; MICU1 (BioGRID) [PMID 33961781]; MICU2 (BioGRID) [PMID 33961781]; MOSPD2 (BioGRID) [PMID 33961781]; MTOR (BioGRID) [PMID 33961781]; MTSS1 (BioGRID) [PMID 28264927]; MTX3 (BioGRID) [PMID 33961781]; MUL1 (BioGRID) [PMID 33961781]; MYBL2 (IntAct/BioGRID) [PMID 21988832]; MYH9 (IntAct/HPRD) [PMID 12421915]; MZT2B (BioGRID) [PMID 33961781]; NAA25 (BioGRID) [PMID 33961781]; NCAPD2 (BioGRID) [PMID 33961781]; NCAPD3 (BioGRID) [PMID 33961781]; NCAPH2 (BioGRID) [PMID 33961781]; NDC1 (BioGRID) [PMID 33961781]; NDUFAF4 (BioGRID) [PMID 33961781]; NIPAL1 (BioGRID) [PMID 33961781].
CXCR4 interacts with NOM1 (BioGRID) [PMID 33961781]; NOP9 (BioGRID) [PMID 33961781]; NR2F2 (BioGRID) [PMID 33961781]; NRP1 (BioGRID) [PMID 33961781]; NT5E (IntAct/BioGRID) [PMID 28514442, 33961781]; NTRK3 (IntAct/BioGRID) [PMID 28514442, 33961781]; ORAI1 (BioGRID) [PMID 33961781]; ORC5 (BioGRID) [PMID 33961781]; OSTM1 (BioGRID) [PMID 33961781]; OTULIN (BioGRID) [PMID 33961781]; OXA1L (BioGRID) [PMID 33961781]; P2RY10 (BioGRID) [PMID 33961781]; P4HB (BioGRID) [PMID 14592831]; PDK1 (BioGRID) [PMID 33961781]; PDS5A (BioGRID) [PMID 33961781]; PDS5B (BioGRID) [PMID 33961781]; PDXDC1 (BioGRID) [PMID 33961781]; PECAM1 (IntAct) [PMID 24497640]; PIEZO1 (BioGRID) [PMID 33961781]; PIK3CB (BioGRID) [PMID 33961781]; PIP4K2A (BioGRID) [PMID 33961781]; PISD (BioGRID) [PMID 33961781]; PLD1 (BioGRID) [PMID 33961781]; PLD2 (BioGRID) [PMID 33961781]; PLEKHG4 (BioGRID) [PMID 33961781].
CXCR4 interacts with PLEKHH3 (BioGRID) [PMID 33961781]; PNPLA6 (BioGRID) [PMID 33961781]; PRPF6 (BioGRID) [PMID 33961781]; PTK2 (BioGRID/HPRD) [PMID 11668182]; PTPN11 (BioGRID/HPRD) [PMID 11157475]; PTPN6 (BioGRID/HPRD) [PMID 10506573]; PTPRC (IntAct) [PMID 21912642]; PTRH2 (BioGRID) [PMID 33961781]; RAC1 (BioGRID) [PMID 31871319]; RAC2 (BioGRID) [PMID 31871319]; RAC3 (BioGRID) [PMID 31871319]; RALA (BioGRID) [PMID 30948266]; REEP6 (BioGRID) [PMID 33961781]; RETSAT (BioGRID) [PMID 33961781]; RHOA (BioGRID) [PMID 31871319]; RHOB (BioGRID) [PMID 31871319]; RHOC (BioGRID) [PMID 31871319]; RHOF (BioGRID) [PMID 31871319]; RHOG (BioGRID) [PMID 31871319]; RHOJ (BioGRID) [PMID 31871319]; RIGI (BioGRID) [PMID 32513696]; RND2 (BioGRID) [PMID 31871319]; RNF113A (BioGRID) [PMID 28978524]; SDC4 (HPRD) [PMID 15819887]; SEC62 (BioGRID) [PMID 33961781].
CXCR4 interacts with SELENOT (BioGRID) [PMID 33961781]; SFXN5 (BioGRID) [PMID 33961781]; SGPL1 (BioGRID) [PMID 33961781]; SIGMAR1 (BioGRID) [PMID 33961781]; SLC19A2 (BioGRID) [PMID 33961781]; SLC1A1 (IntAct/BioGRID) [PMID 27173435]; SLC22A5 (BioGRID) [PMID 33961781]; SLC35F5 (BioGRID) [PMID 33961781]; SLC3A2 (BioGRID) [PMID 33961781]; SLC7A2 (BioGRID) [PMID 33961781]; SMC2 (BioGRID) [PMID 33961781]; SNX13 (BioGRID) [PMID 33961781]; SNX14 (BioGRID) [PMID 33961781]; SOCS1 (BioGRID/HPRD) [PMID 12163560, 29991678]; SOCS3 (BioGRID/HPRD) [PMID 12163560]; SPG11 (BioGRID) [PMID 33961781]; SPG7 (BioGRID) [PMID 33961781]; ST13 (BioGRID) [PMID 11751889]; STAM (BioGRID) [PMID 20505072, 22275353]; STAT1 (HPRD) [PMID 10506573]; STAT2 (HPRD) [PMID 10506573]; STAT3 (HPRD) [PMID 10506573]; STAT5B (HPRD) [PMID 10506573]; SYMPK (BioGRID) [PMID 33961781]; TARBP1 (BioGRID) [PMID 33961781].
CXCR4 interacts with TBC1D17 (BioGRID) [PMID 33961781]; TBRG4 (BioGRID) [PMID 33961781]; TGOLN2 (BioGRID) [PMID 35696571]; TLCD4 (BioGRID) [PMID 33961781]; TLCD5 (BioGRID) [PMID 33961781]; TLR2 (IntAct/DIP) [PMID 18765807, 20802527]; TM9SF4 (BioGRID) [PMID 33961781]; TMEM120A (BioGRID) [PMID 33961781]; TMEM120B (BioGRID) [PMID 33961781]; TMEM128 (BioGRID) [PMID 33961781]; TMEM171 (IntAct/BioGRID) [PMID 28514442, 33961781]; TMEM186 (BioGRID) [PMID 33961781]; TMEM201 (BioGRID) [PMID 33961781]; TMEM208 (BioGRID) [PMID 33961781]; TMEM59 (BioGRID) [PMID 33961781]; TMEM63B (IntAct/BioGRID) [PMID 26496610, 33961781]; TMEM9 (BioGRID) [PMID 33961781]; TMPRSS11B (BioGRID) [PMID 34709727]; TMPRSS4 (BioGRID) [PMID 34709727]; TNFRSF10B (BioGRID) [PMID 33961781]; TNFSF18 (BioGRID) [PMID 33961781]; TRIM67 (BioGRID) [PMID 36215168]; TTK (BioGRID) [PMID 33961781]; TYK2 (BioGRID) [PMID 33961781]; UBC (BioGRID) [PMID 30195032].
CXCR4 interacts with UNC93B1 (IntAct/BioGRID) [PMID 30833792]; UQCC1 (BioGRID) [PMID 33961781]; UQCC2 (BioGRID) [PMID 33961781]; USP14 (BioGRID) [PMID 19106094]; USP24 (BioGRID) [PMID 33961781]; USP30 (BioGRID) [PMID 33961781]; VAV1 (HPRD) [PMID 15618472]; VEZT (BioGRID) [PMID 33961781]; VIPR2 (IntAct/BioGRID) [PMID 28514442, 33961781]; VKORC1L1 (BioGRID) [PMID 33961781]; VPS16 (BioGRID) [PMID 33961781]; VPS52 (BioGRID) [PMID 33961781]; WDR11 (BioGRID) [PMID 33961781]; XKR8 (BioGRID) [PMID 33961781]; YIPF3 (BioGRID) [PMID 33961781]; ZFPL1 (BioGRID) [PMID 33961781]; ZG16B (IntAct) [PMID 20802527].
CXCR4 is in a complex with ADRA1A (CORUM) [PMID 25775528]; ADRB1 (CORUM) [PMID 25775528]; GNAI2 (CORUM) [PMID 16172123]; GNB1 (CORUM) [PMID 16172123]; IGF1R (CORUM) [PMID 16172123].